Gene set: GOBP_POSITIVE_REGULATION_OF_MITOCHONDRIAL_CALCIUM_ION_CONCENTRATION
Species: Mus musculus
Database: MSigDB 2026.2.Mm, GO biological process
Description: positive regulation of mitochondrial calcium ion concentration
Exact source: GO:0051561

Members (11):
- Atp2a1 (ATPase, Ca++ transporting, cardiac muscle, fast twitch 1)
- Bnip3 (BCL2/adenovirus E1B interacting protein 3)
- Grin1 (glutamate receptor, ionotropic, NMDA1 (zeta 1))
- Grin2a (glutamate receptor, ionotropic, NMDA2A (epsilon 1))
- Mcu (mitochondrial calcium uniporter)
- Mcur1 (mitochondrial calcium uniporter regulator 1)
- Micu1 (mitochondrial calcium uptake 1)
- Micu2 (mitochondrial calcium uptake 2)
- Rap1gds1 (RAP1, GTP-GDP dissociation stimulator 1)
- Slc25a23 (solute carrier family 25 (mitochondrial carrier; phosphate carrier), member 23)
- Tgm2 (transglutaminase 2, C polypeptide)
